Organism: Sus scrofa
Source: Gene Ontology annotations
Aspect: biological process
Evidence codes: IEA electronic annotation

Genes annotated directly (1):
- KCNQ1 (potassium voltage-gated channel subfamily Q member 1): involved in, IEA

GO term: corticosterone secretion
The regulated release of corticosterone into the circulatory system. Corticosterone is a 21-carbon steroid hormone of the corticosteroid type produced in the cortex of the adrenal glands.
Identifier: GO:0035934
Parent terms: is a organic hydroxy compound transport; is a glucocorticoid secretion
